46,XY sex reversal 11
Rattus norvegicus, Rat Genome Database disease ontology annotations

A 46 XY sex reversal characterized by a genital phenotype that may range from predominantly female to predominantly male, including marked sex ambiguity depending on the duration of normal testicular function prior to the loss of testicular tissue and that has material basis in heterozygous mutation in the DHX37 gene on chromosome 12q24.31.

Identifier: DOID:0061369
Synonyms: embryonic testicular regression; familial anorchia; SRXY11; TRS; xy gonadal agenesis/dysgenesis syndrome
Parent terms: is a autosomal dominant disease; is a 46,XY complete gonadal dysgenesis
Evidence codes: ISO sequence orthology

Genes annotated directly (1):
- Dhx37 (DEAH-box helicase 37): ISO from OMIM; ISO from ClinVar PMID:25741868
